Organism: Homo sapiens
Source: Enrichr library GeDiPNet 2023
Set type: genes associated with a disease
Resource: http://gedipnet.bicnirrh.res.in/

Genes (10):
- ACVR1 (activin A receptor type 1)
- IDH2 (isocitrate dehydrogenase (NADP(+)) 2)
- H3-3A (H3.3 histone A)
- H3C11 (H3 clustered histone 11)
- FGFR1 (fibroblast growth factor receptor 1)
- BRAF (B-Raf proto-oncogene, serine/threonine kinase)
- EGFR (epidermal growth factor receptor)
- TP53 (tumor protein p53)
- PIK3CA (phosphatidylinositol-4,5-bisphosphate 3-kinase catalytic subunit alpha)
- IDH1 (isocitrate dehydrogenase (NADP(+)) 1)

Gene list: Brain Stem Glioma
